Pithecopus oreades: curated Gene Ontology annotations
Source: UniProt-GOA
Evidence codes: EXP inferred from experiment; IDA direct assay

extracellular region (cellular component, GO:0005576)
- psn5 (Phylloseptin-O2): located in, EXP PMID:15752569
- P83637 (Dermaseptin-O1): located in, IDA PMID:12379643
- psn4 (Phylloseptin-O1): located in, EXP PMID:15752569

defense response to Gram-negative bacterium (biological process, GO:0050829)
- P83637: involved in, IDA PMID:12379643

defense response to Gram-positive bacterium (biological process, GO:0050830)
- P83637: involved in, IDA PMID:12379643
